regulation of sodium ion transport
Caenorhabditis elegans, Gene Ontology annotations

Any process that modulates the frequency, rate or extent of the directed movement of sodium ions (Na+) into, out of or within a cell, or between cells, by means of some agent such as a transporter or pore.

Identifier: GO:0002028
Synonyms: regulation of Na+ transport; regulation of sodium transport
Parent terms: is a regulation of metal ion transport
Regulates: regulates sodium ion transport
Child terms with annotated genes: negative regulation of sodium ion transport (1)
Aspect: biological process
Evidence codes: IBA biological aspect of ancestor; IEA electronic annotation

Genes annotated directly (1):
- gldi-7 (Sodium/potassium-transporting ATPase subunit beta-1-interacting protein): involved in, IBA; IEA

Further genes annotated to more specific terms (1):
wnk-1
